GO term: cellular response to non-ionic osmotic stress
Species: Homo sapiens
Database: Gene Ontology annotations
Description: Any process that results in a change in state or activity of a cell (in terms of movement, secretion, enzyme production, gene expression, etc.) as a result of a stimulus indicating an increase or decrease in the concentration of non-ionic solutes (e.g. mannitol, sorbitol) in the environment.
Identifier: GO:0071471
Parent terms: is a response to non-ionic osmotic stress; is a cellular response to osmotic stress
Aspect: biological process
Evidence codes: IEA electronic annotation

Genes annotated directly (1):
- PTGS2 (prostaglandin-endoperoxide synthase 2): involved in, IEA
